# respiratory syncytial virus infectious disease

Organism: Rattus norvegicus
Source: Alliance of Genome Resources disease annotations
Evidence codes: IEA electronic annotation; IEP expression pattern

A viral infectious disease that results in infection located in upper respiratory tract or located in lower respiratory tract, has material basis in Human respiratory syncytial virus (Orthopneumovirus hominis), which is transmitted by droplet spread of nasal secretions from an infected person while coughing or sneezing, or transmitted by contaminated fomites. The infection has symptom runny nose, has symptom fever, has symptom cough, has symptom wheezing, and has symptom respiratory distress.

Associated genes (40):
- Pdcd1 (programmed cell death 1): marker via orthology, IEA based on PDCD1 (Hsa)
- Cd28 (Cd28 molecule): marker via orthology, IEA based on CD28 (Hsa)
- RT1-CE11 (RT1 class I, locus CE11): marker via orthology, IEA based on HLA-G (Hsa)
- Il9 (interleukin 9): implicated via orthology, IEA based on IL9 (Hsa)
- Rsad2 (radical S-adenosyl methionine domain containing 2): implicated via orthology, IEA based on RSAD2 (Hsa)
- RT1-A2 (RT1 class Ia, locus A2): marker via orthology, IEA based on HLA-G (Hsa)
- RT1-M3-1 (RT1 class Ib, locus M3, gene 1): marker via orthology, IEA based on HLA-G (Hsa)
- Tac1 (tachykinin, precursor 1): marker, IEP PMID:10516226
- Mill1 (MHC I like leukocyte 1): implicated via orthology, IEA based on MICA (Hsa)
- Tacr1 (tachykinin receptor 1): marker, IEP PMID:10516226
- RT1-CE1 (RT1 class I, locus1): marker via orthology, IEA based on HLA-G (Hsa)
- Tlr8 (toll-like receptor 8): marker via orthology, IEA based on TLR8 (Hsa) | implicated via orthology, IEA based on TLR8 (Hsa)
- RT1-CE2 (RT1 class I, locus CE2): marker via orthology, IEA based on HLA-G (Hsa)
- Ccl17 (C-C motif chemokine ligand 17): marker via orthology, IEA based on CCL17 (Hsa)
- Il5ra (interleukin 5 receptor subunit alpha): marker via orthology, IEA based on IL5RA (Hsa)
- Mx1 (MX dynamin like GTPase 1): implicated via orthology, IEA based on MX1 (Hsa)
- Sftpa1 (surfactant protein A1): implicated via orthology, IEA based on SFTPA1 (Hsa) | marker via orthology, IEA based on SFTPA1 (Hsa)
- RT1-A1 (RT1 class Ia, locus A1): marker via orthology, IEA based on HLA-G (Hsa)
- Marco (macrophage receptor with collagenous structure): implicated via orthology, IEA based on MARCO (Hsa)
- Mx2 (MX dynamin like GTPase 2): implicated via orthology, IEA based on MX1 (Hsa)
- Il6 (interleukin 6): marker via orthology, IEA based on IL6 (Hsa)
- Ngf (nerve growth factor): marker, IEP PMID:19824047
- Tslp (thymic stromal lymphopoietin): marker via orthology, IEA based on TSLP (Hsa)
- Tlr7 (toll-like receptor 7): marker via orthology, IEA based on TLR7 (Hsa)
- Ccr5 (C-C motif chemokine receptor 5): marker via orthology, IEA based on CCR5 (Hsa)
- Ifng (interferon gamma): marker via orthology, IEA based on IFNG (Hsa)
- Gc (vitamin D binding protein): implicated via orthology, IEA based on GC (Hsa)
- Sftpc (surfactant protein C): implicated via orthology, IEA based on SFTPC (Hsa)
- Il17a (interleukin 17A): marker via orthology, IEA based on IL17A (Hsa)
- Sftpd (surfactant protein D): implicated via orthology, IEA based on SFTPD (Hsa) | marker via orthology, IEA based on SFTPD (Hsa)
- Ngfr (nerve growth factor receptor): marker, IEP PMID:19824047
- RT1-CE16 (RT1 class I, locus CE16): marker via orthology, IEA based on HLA-G (Hsa)
- Ace2 (angiotensin converting enzyme 2): implicated via orthology, IEA based on ACE2 (Hsa)
- Irf1 (interferon regulatory factor 1): marker, IEP PMID:20045913
- Icam1 (intercellular adhesion molecule 1): marker via orthology, IEA based on ICAM1 (Hsa)
- Nos2 (nitric oxide synthase 2): marker, IEP PMID:39606255
- Sftpb (surfactant protein B): marker via orthology, IEA based on SFTPB (Hsa) | implicated via orthology, IEA based on SFTPB (Hsa)
- Il18 (interleukin 18): implicated via orthology, IEA based on IL18 (Hsa)
- Tlr4 (toll-like receptor 4): implicated via orthology, IEA based on TLR4 (Hsa)
- Il10 (interleukin 10): marker via orthology, IEA based on IL10 (Hsa)

Identifier: DOID:1273
Synonyms: respiratory syncytial virus; respiratory syncytial virus infection; RSV; RSV infection; RSV infectious disease
Parent terms: is a Pneumovirus Infections; is a Respiratory Tract Infections; is a viral infectious disease
